GO term: lithium ion binding
Species: Bos taurus
Database: Gene Ontology annotations
Description: Binding to a lithium ion (Li+).
Identifier: GO:0031403
Synonyms: Li+ ion binding
Parent terms: is a alkali metal ion binding
Aspect: molecular function
Evidence codes: IDA direct assay

Genes annotated directly (1):
- IMPA1 (inositol monophosphatase 1): enables, IDA PMID:9462881
